# ZNF777 (zinc finger protein 777)

Organism: Homo sapiens
Source: ChEA3 tissue library, heart
Content: genes co-expressed with the factor in samples of this tissue

Co-expressed genes (300):
TBC1D13 TBC1D10B SNAPC4 NDOR1 RFXANK SCAF1 KATNB1 FARSA TCEA2 TFPT POLL COPE ZNF446 NOC4L TRMT2A MTHFSD PGLS RHBDD3 ZNF517 TMEM222 PTPN23 BAP1 EIPR1 TAB1 GPS1
GNB2 ZFPL1 YJU2 STARD3 USP20 TRPC4AP ATAD3A INPPL1 WDR25 XAB2 MLST8 PMM1 GRB2 GPX4 PSMC4 FKBP8 PPAN COASY ZNF653 SLC25A22 RAB11FIP3 NRBP1 CCDC22 CHERP INO80B
HDAC10 FGD1 FBF1 UROD DDRGK1 ARMC7 MBD1 TSNARE1 CHCHD6 UBTF ERAL1 CCAR2 PLCD1 MANBAL VPS37D TMED1 KCTD5 NELFB STRA13 POLDIP3 ATP5MF-PTCD1 AAMP RAVER1 MED24 RFX1
DEAF1 PQBP1 MLLT1 PAF1 TBL3 ACY1 AP2A2 DCPS SGSM3 ZNF212 LRWD1 RNF31 ATP13A1 CXXC1 NAA80 ZDHHC12 TRAF7 PIGO STK32C PRPF6 STK11IP SIN3B PHRF1 EVI5L RBM42
PPP6R1 CHST10 NPHP4 CIC ZDHHC1 PCNX3 LMF2 SCRIB VPS16 TSPAN17 CCDC124 NADK TOP3B MGRN1 MON1A ZNF213 PES1 CLASRP INTS1 ZNF707 PEX10 GPR108 LRRC45 LHPP DMAP1
PPP4C RUSF1 ARMC6 ALDH16A1 ZNF696 TMEM39B LRCH4 CCDC102A OTUD5 OTUB1 ACTR1A SZRD1 ANKRD13B ATP6V0C INPP5E CNOT3 PPP6R2 RNF167 EIF3I SHKBP1 ARFIP2 RRP36 HEXIM2 PRMT1 TBC1D22B
CASTOR1 VASP ADCK2 RECQL5 GAK REEP4 ZC3H3 SBF1 DPH7 MARK4 CAPZB PTPRA CHMP1A ZNF408 NAT9 PSMB7 AP2A1 DDX49 SLC66A1 DHX34 SMPD4 SHARPIN LAMTOR2 ESS2 QARS
PRCC HECTD3 RAB40C NECTIN2 AGAP3 RTEL1 PPOX TBC1D10A ABL1 BAK1 TYSND1 JMJD4 SMYD5 NCLN GET3 CSTF2 SNRPD2 PTOV1 ANKRD54 SUFU C8orf33 RABL6 AP2M1 CNTROB IFT27
TMEM234 CTBP1 PUF60 HMG20B PRDX5 PPP2R5D SNAPC2 MARK2 RPUSD1 DDX54 ZFAND2B LDB1 DDOST MAP2K2 SCO2 CTNNBL1 AUP1 DCAF15 C8orf58 ZNF775 ATN1 MIER2 RBCK1 EXOSC5 MED26
DGKQ REXO1 IFT140 NELFCD GIT1 TADA3 ZFPM1 LRRC27 B4GALT7 VPS26B C11orf68 KMT2B ANO8 BICRA PIAS3 SCAMP3 TMEM219 STRN4 PRKD2 COG4 ATG4B TM9SF4 GUK1 TAF6 KAT5
ENTREP3 SUPT5H FAM32A RTN2 GSTP1 CD276 PDRG1 B4GALT2 BRF1 UBA1 FAM50A NFKBIL1 DDX51 ZNF319 TBC1D9B STX5 SHB GRIPAP1 PPIL2 GMDS DBN1 R3HDM4 PTDSS2 UBE2M COPS6
XKR8 VAC14 FBXL12 ACTR5 ERF RAPGEFL1 INTS14 AGPAT1 PSMD3 FBXW9 PCIF1 TMEM94 CCDC167 GALK1 DHX37 LZTR1 FAAP100 ZSWIM4 SF3B2 INTS15 INTS5 ZNF467 LSM14B KIF7 ZNF576
